Organism: Rattus norvegicus
Source: Rat Genome Database disease ontology annotations
Evidence codes: IDA direct assay; IEP expression pattern; IMP mutant phenotype; ISO sequence orthology

Genes annotated directly (44):
- Ank3 (ankyrin 3): ISO from CTD PMID:29109170
- Apoe (apolipoprotein E): ISO PMID:15007105
- Avp (arginine vasopressin): IEP PMID:15142835
- Bpifa1 (BPI fold containing family A, member 1): ISO from CTD PMID:15513904
- C3 (complement C3): IEP PMID:30657461
- C5 (complement C5): IEP PMID:30657461
- Camk2a (calcium/calmodulin-dependent protein kinase II alpha): ISO from ClinVar PMID:25741868
- Cat (catalase): ISO from CTD PMID:26074427
- Crhr1 (corticotropin releasing hormone receptor 1): sexual dimorphism, IEP PMID:29251811
- Dio3 (iodothyronine deiodinase 3): treatment, IEP PMID:23763370
- Dnmt1 (DNA methyltransferase 1): IEP PMID:26509893
- Dnmt3b (DNA methyltransferase 3 beta): IEP PMID:26509893
- Drd2 (dopamine receptor D2): IDA PMID:26509893; IEP PMID:28710248
- Ehmt2 (euchromatic histone lysine methyltransferase 2): IEP PMID:26509893
- Gabrb3 (gamma-aminobutyric acid type A receptor subunit beta 3): sexual dimorphism, ISO PMID:30312858 | treatment, IEP PMID:23763370
- Gabrg2 (gamma-aminobutyric acid type A receptor subunit gamma 2): IEP PMID:18514412
- Grin2b (glutamate ionotropic receptor NMDA type subunit 2B): treatment, IEP PMID:23763370; IMP PMID:22037411
- Hdac2 (histone deacetylase 2): IEP PMID:26509893
- Hdac4 (histone deacetylase 4): IEP PMID:26509893
- Hsd11b2 (hydroxysteroid 11-beta dehydrogenase 2): IEP PMID:26342748
- Igf1 (insulin-like growth factor 1): IEP PMID:16909201
- Igf1r (insulin-like growth factor 1 receptor): IEP PMID:16909201
- Mat2a (methionine adenosyltransferase 2A): IEP PMID:26180184
- Mecp2 (methyl CpG binding protein 2): IEP PMID:26509893 | treatment, IEP PMID:23763370
- Mir326 (microRNA 326): IEP PMID:28710248
- Mir7b (microRNA 7b): IEP PMID:28710248
- Mtr (5-methyltetrahydrofolate-homocysteine methyltransferase): IEP PMID:26180184
- Nos1 (nitric oxide synthase 1): ISO from CTD PMID:25511929
- Nr3c2 (nuclear receptor subfamily 3, group C, member 2): sexual dimorphism, IEP PMID:29251811
- Oprk1 (opioid receptor, kappa 1): IEP PMID:29678771
- Oprl1 (opioid related nociceptin receptor 1): IEP PMID:29678771
- Pdyn (prodynorphin): IEP PMID:29678771
- Per2 (period circadian regulator 2): treatment, ISO PMID:31329297
- Pnoc (prepronociceptin): IEP PMID:29678771
- Pomc (proopiomelanocortin): treatment, ISO PMID:31329297
- Prl (prolactin): IEP PMID:26509893; IEP PMID:28710248
- Pten (phosphatase and tensin homolog): IEP PMID:12700235
- Rasgrf1 (RAS protein-specific guanine nucleotide-releasing factor 1): treatment, IEP PMID:23763370
- Rps6ka1 (ribosomal protein S6 kinase A1): ISO from CTD PMID:29109170
- Setd7 (SET domain containing 7, histone lysine methyltransferase): IEP PMID:26509893
- Slc25a12 (solute carrier family 25 member 12): treatment, IEP PMID:23763370
- Slc6a4 (solute carrier family 6 member 4): IEP PMID:26180184
- Tlr4 (toll-like receptor 4): ameliorates, ISO PMID:30312858
- Ube3a (ubiquitin protein ligase E3A): treatment, IEP PMID:23763370

Further genes annotated to more specific terms (2):
- Arhgef10 (Rho guanine nucleotide exchange factor 10)
- Rhoa (ras homolog family member A)

Disease: fetal alcohol spectrum disorder
A specific developmental disorder and physical disorder that is characterized by physical, behavioral and learning birth defects resulting from maternal ingestion of alcohol during pregnancy.
Identifier: DOID:0050696
Synonyms: FAE (fetal alcohol effects); FASD; fetal alcohol syndrome; growth retardation, facial abnormalities, and central nervous system dysfunction
Parent terms: is a specific developmental disorder; is a alcohol-induced mental disorder; is a Fetal Diseases
Child terms with annotated genes: fetal alcohol syndrome (2); alcohol-related birth defects (3)
